# ion channel complex

Organism: Homo sapiens
Source: Harmonizome dataset COMPARTMENTS Text-mining Protein Localization Evidence Scores
Set type: cellular component
Association: protein-cellular component associations from automated text-mining of biomedical literature
Measurement: association by text-mining

A protein complex that spans a membrane and forms a water-filled channel across the phospholipid bilayer allowing selective ion transport down its electrochemical gradient. (Gene Ontology, GO_0034702)

Genes (342):
CFTR, KCNJ11, ABCC8, KCNJ8, CATSPER1, CLCN3, CLCA1, CLCA2, CLCA4, CLCNKB, KCNJ12, ABCC9, ANO1, INS, LGI1, SLC12A1, CLCN2, P2RY2, GABBR1, CATSPER2, KCNQ1, ADORA1, DNAH8, BEST1, KCNJ1,
CNTNAP2, SLC12A3, CATSPER4, KNG1, BSND, CATSPER3, GUCY2C, NPR1, ANO2, KCNMA1, BEST4, SLC12A7, BEST2, ITGA2, KCNE1, KCNN4, CLCN1, CALM3, CALM2, CALM1, UNC80, CSN3, CLCN5, CLEC19A, ANO10,
EDN1, BEST3, KCNJ2, SLC12A6, ANO9, SLC26A9, CLCN6, HTR3A, GLUD1, ANO6, GCK, ADCY2, AVP, CTH, KCNU1, NRK, NHERF1, ABCB1, VIP, NALCN, CLNS1A, PKD1, GCG, HTR2C, MGAM,
TTYH3, CLCNKA, FXYD1, PRKG1, TAC1, PKD2, ENSA, CYP2J2, SLC26A3, SLC9C1, ANO5, CATSPERB, CATSPERG, PDE5A, SLC26A7, CALCA, PTGDS, IL2RG, CRYGD, HADH, KCNC1, GAD2, ANO4, KCNA5, PRKG2,
SCNN1A, CHRNA4, PKD1L3, GLI1, ATP12A, ATP4A, PSCA, SLC26A6, SP8, ANO7, RPIA, PKD2L1, LEP, CACNA2D3, FOXF2, DEGS2, GLDN, NPPA, MBD5, STC1, OR6B2, TALDO1, OR2AG1, NHERF2, STX1A,
ADO, SGK1, CACNA1S, REN, PDP1, NOS3, KCNC4, KCNT1, SCN3A, SLC16A1, GLRA3, SOD2, HADHA, IL9, EDNRA, NTS, CHD4, CBS, ASIC1, TRPV1, CLCN7, TTYH1, CLEC2B, TRPM5, PTGIR,
CLCN4, EDN3, CACNA2D2, ANO3, TBXA2R, ASIC2, DPYSL5, BCHE, CA2, PHF12, SCN8A, KCNJ10, SLC8A1, PLA2G1B, SLC12A5, CACNA1G, PDYN, SCNN1B, EPHX2, CASP3, KCNK1, RACK1, ADRB2, ALPG, ALPL,
NPY, ALPP, KCNK5, HTR1A, P2RY6, PNMA2, AKT1, PTGER3, SPATA21, KCNJ14, ACOT7, PTGER2, SLC26A2, TNF, GART, CCK, A4GALT, CAT, KCNJ5, PTGS2, TRPM4, OPRM1, PKD1P6, KCNN2, VDAC1,
ACHE, SST, PKP2, PTPN3, KCNA1, IL32, KCNC2, CAMK2G, NPR2, TBXAS1, GAL, RNGTT, DRD2, SRD5A2, SCNN1G, ANXA4, SACS, LEPR, JUN, HCN2, CNGA2, ST8SIA2, PYY, GRIA4, GRIA1,
GRIK1, TRPM6, TRPM3, SOX5, CNTN2, DPP6, ANK3, TRPV6, TRPV5, ST6GALNAC5, CAMP, TRPM7, SOX9, SCN4A, GRIA2, HVCN1, GRM1, LRP4, KCNAB1, GLRA1, GRIN2C, KCNE2, NALF2, CACNA1A, RELN,
RHAG, GRIP1, CA4, GJA1, DAG1, FGF14, MMP10, LAMA2, AMPH, GPR135, DERL1, WARS1, DPYSL2, LEO1, HDAC5, KMT2A, FGF1, GZMB, MEF2C, GRIN2A, FCGR1A, ENGASE, AQP4, PTAFR, SRY,
CSN1S1, LAMB2, CRK, CEBPZ, ADM2, CCT6A, GIP, DACT1, AKTIP, SLC2A2, CACNA1C, PLSCR3, QPCT, LAD1, FKBP1A, HCRT, FFAR1, WNK1, LINS1, TXNDC9, KCNIP4, VEGFA, NHERF4, HLA-C, PSAT1,
BAX, CCL2, DNTT, CDKN1C, CDO1, HLA-DOB, KCNK6, BACE1, TRNAU1AP, PDE9A, ANK1, HNF4A, NLRP12, FOS, GHRL, TNNT2, PTGFR, KCNQ4, ADCYAP1, KLHL17, FXYD3, GNAQ, DPM1, SLC4A2, WWP2,
DMD, HDX, INSR, GYG1, NPPC, TNFSF13B, CFAP410, SIM2, SLC6A3, TJP1, IL13, OSTM1, GPER1, PTPRD, PLCG1, UBIAD1, MMP7
